Curated Gene Ontology annotations of one organism
Evidence codes: ISS sequence or structural similarity

extracellular region (cellular component, GO:0005576)
- MSP1 (Merozoite surface protein 1): located in, ISS

plasma membrane (cellular component, GO:0005886)
- MSP1: located in, ISS

symbiont-containing vacuole (cellular component, GO:0020003)
- P04928 (S-antigen protein): located in, ISS

Organism: Plasmodium falciparum NF7/Ghana
